Organism: Saccharomyces cerevisiae
Source: YeastEnrichr library GO Biological Process 2018
Set type: genes annotated to a Gene Ontology biological process

Genes (10):
BST1, EMP24, EPS1, ERD1, ERD2, ERP1, ERP2, ERP3, ERP4, RER1

Gene list: protein retention in ER lumen (GO:0006621)
